Relations of Homo sapiens LIN28A in MSigDB transcription factor motif sets, through Pathway Commons

LIN28A has its expression controlled by CRX; CUX1; EBF2; ELK1; ETS1; ETV4; ETV7; GABPA; GABPB1; GABPB2; GATA1; GTF2A1; GTF2A2; HNF1A; IL10; IRF1; ITGAL; LEF1; MAF; MAX; MAZ; MEIS1; MYC; MYCN; MYOD1.
LIN28A has its expression controlled by NF1; NR1H3; NR1H4; PAX4; PITX2; POU1F1; POU3F1; PTF1A; RREB1; RXRA; RXRB; SMAD1; SMAD3; SOX9; SP3; SREBF1; SRF; STAT1; STAT5A; STAT5B; TAL1; TCF3; TCF4; TEAD1; TFAP2A.
LIN28A has its expression controlled by TFAP2C; TFAP4; TFCP2; TGIF1; VDR; VSX1; ZEB1.